Gene list: chlorpyrifos CTD 00005880
Species: Homo sapiens
Database: Enrichr library DSigDB
Set type: genes related to a drug: targets, kinase assay hits, perturbation signatures and literature links
Resource: http://tanlab.ucdenver.edu/DSigDB/DSigDBv1.0/

Genes (64):
- ABCG2 (ATP binding cassette subfamily G member 2 (JR blood group))
- GSR (glutathione-disulfide reductase)
- CYP1A1 (cytochrome P450 family 1 subfamily A member 1)
- CASP3 (caspase 3)
- PTGER2 (prostaglandin E receptor 2)
- TH (tyrosine hydroxylase)
- IL6 (interleukin 6)
- AHR (aryl hydrocarbon receptor)
- TNF (tumor necrosis factor)
- GSTA1 (glutathione S-transferase alpha 1)
- SOD2 (superoxide dismutase 2)
- PARP1 (poly(ADP-ribose) polymerase 1)
- MAPK3 (mitogen-activated protein kinase 3)
- CYP2E1 (cytochrome P450 family 2 subfamily E member 1)
- KCNK3 (potassium two pore domain channel subfamily K member 3)
- ACHE (acetylcholinesterase (Yt blood group))
- HYDIN (HYDIN axonemal central pair apparatus protein)
- CAT (catalase)
- PON1 (paraoxonase 1)
- PPP2R3B (protein phosphatase 2 regulatory subunit B''beta)
- PSME3IP1 (proteasome activator subunit 3 interacting protein 1)
- PTGS2 (prostaglandin-endoperoxide synthase 2)
- NFE2L2 (NFE2 like bZIP transcription factor 2)
- GCM1 (GCM transcription factor 1)
- CASP9 (caspase 9)
- CYP2C19 (cytochrome P450 family 2 subfamily C member 19)
- CYCS (cytochrome c, somatic)
- IL13 (interleukin 13)
- CLIP3 (CAP-Gly domain containing linker protein 3)
- CYP3A4 (cytochrome P450 family 3 subfamily A member 4)
- ITGAX (integrin subunit alpha X)
- MAPK1 (mitogen-activated protein kinase 1)
- PLK1 (polo like kinase 1)
- SLC22A2 (solute carrier family 22 member 2)
- ESR1 (estrogen receptor 1)
- NR1I3 (nuclear receptor subfamily 1 group I member 3)
- CD86 (CD86 molecule)
- FAS (Fas cell surface death receptor)
- IL10 (interleukin 10)
- BCL2 (BCL2 apoptosis regulator)
- BCHE (butyrylcholinesterase)
- IL17A (interleukin 17A)
- VDR (vitamin D receptor)
- BCR (BCR activator of RhoGEF and GTPase)
- ABCB1 (ATP binding cassette subfamily B member 1)
- CD83 (CD83 molecule)
- CD33 (CD33 molecule)
- CYP2D6 (cytochrome P450 family 2 subfamily D member 6 (gene/pseudogene))
- UGT1A1 (UDP glucuronosyltransferase family 1 member A1)
- NR1I2 (nuclear receptor subfamily 1 group I member 2)
- TDP1 (tyrosyl-DNA phosphodiesterase 1)
- CYP2B6 (cytochrome P450 family 2 subfamily B member 6)
- PPARG (peroxisome proliferator activated receptor gamma)
- CYP3A5 (cytochrome P450 family 3 subfamily A member 5)
- IL1B (interleukin 1 beta)
- CYP1B1 (cytochrome P450 family 1 subfamily B member 1)
- CYP3A7 (cytochrome P450 family 3 subfamily A member 7)
- HMOX1 (heme oxygenase 1)
- AKT2 (AKT serine/threonine kinase 2)
- ANXA5 (annexin A5)
- CYP2A6 (cytochrome P450 family 2 subfamily A member 6)
- CYP1A2 (cytochrome P450 family 1 subfamily A member 2)
- CYP2C9 (cytochrome P450 family 2 subfamily C member 9)
- CGB3 (chorionic gonadotropin subunit beta 3)
